microRNA set: ADAM10
Species: Homo sapiens
Database: miEAA, NPInter mature

microRNAs (169):
hsa-miR-499a-3p, hsa-miR-3148, hsa-miR-449b-3p, hsa-miR-4309, hsa-miR-513a-3p, hsa-miR-20a-3p, hsa-miR-93-3p, hsa-miR-299-3p, hsa-miR-374a-3p, hsa-miR-1270, hsa-miR-532-3p, hsa-miR-23a-3p, hsa-miR-4254, hsa-miR-147a, hsa-miR-2117, hsa-miR-17-3p, hsa-miR-448, hsa-miR-629-3p, hsa-miR-30d-3p, hsa-miR-409-3p, hsa-miR-1185-5p, hsa-miR-654-3p, hsa-miR-1276, hsa-miR-329-3p, hsa-miR-208a-3p,
hsa-miR-190b-5p, hsa-miR-601, hsa-miR-4263, hsa-miR-369-3p, hsa-miR-20b-3p, hsa-miR-374b-3p, hsa-miR-506-3p, hsa-miR-9-3p, hsa-miR-320d, hsa-miR-1260a, hsa-miR-106b-3p, hsa-miR-548f-3p, hsa-miR-767-3p, hsa-miR-620, hsa-miR-579-3p, hsa-miR-623, hsa-miR-320b, hsa-miR-106a-3p, hsa-miR-4282, hsa-miR-122-3p, hsa-miR-320a-3p, hsa-miR-655-3p, hsa-miR-1323, hsa-miR-124-3p, hsa-miR-452-3p,
hsa-miR-1283, hsa-miR-606, hsa-miR-548t-5p, hsa-miR-497-3p, hsa-miR-561-3p, hsa-miR-92a-1-5p, hsa-miR-2276-3p, hsa-miR-651-5p, hsa-miR-410-3p, hsa-miR-632, hsa-miR-1272, hsa-miR-548a-3p, hsa-miR-324-3p, hsa-miR-4272, hsa-miR-217-5p, hsa-miR-3201, hsa-miR-1277-3p, hsa-miR-34c-3p, hsa-miR-1909-3p, hsa-miR-548m, hsa-miR-4261, hsa-miR-218-1-3p, hsa-miR-449a, hsa-miR-488-3p, hsa-miR-25-3p,
hsa-miR-891a-5p, hsa-miR-548c-3p, hsa-miR-1290, hsa-miR-335-3p, hsa-miR-377-3p, hsa-miR-130b-3p, hsa-miR-1206, hsa-miR-138-2-3p, hsa-miR-1227-3p, hsa-miR-455-3p, hsa-miR-3155a, hsa-miR-26b-3p, hsa-miR-194-5p, hsa-miR-544a, hsa-miR-32-3p, hsa-miR-3133, hsa-miR-602, hsa-miR-362-5p, hsa-miR-633, hsa-miR-519d-3p, hsa-miR-92b-3p, hsa-miR-2115-3p, hsa-miR-1306-3p, hsa-miR-889-3p, hsa-miR-526b-3p,
hsa-miR-3164, hsa-miR-363-3p, hsa-miR-4429, hsa-miR-429, hsa-miR-432-3p, hsa-miR-140-3p, hsa-miR-4288, hsa-miR-590-3p, hsa-miR-2054, hsa-miR-1231, hsa-miR-199b-5p, hsa-miR-3188, hsa-miR-1279, hsa-miR-582-3p, hsa-miR-143-3p, hsa-miR-300, hsa-miR-892c-3p, hsa-miR-346, hsa-miR-137-3p, hsa-miR-365b-3p, hsa-miR-3198, hsa-miR-181a-2-3p, hsa-miR-892a, hsa-miR-3141, hsa-miR-29b-2-5p,
hsa-miR-381-3p, hsa-miR-520d-3p, hsa-miR-494-3p, hsa-miR-589-3p, hsa-miR-367-3p, hsa-miR-548o-3p, hsa-miR-214-3p, hsa-miR-200b-3p, hsa-miR-186-3p, hsa-miR-548b-3p, hsa-miR-23b-3p, hsa-miR-224-3p, hsa-miR-548n, hsa-miR-618, hsa-miR-4316, hsa-miR-153-3p, hsa-miR-1914-3p, hsa-miR-484, hsa-miR-548e-3p, hsa-miR-3145-3p, hsa-miR-320c, hsa-miR-4676-3p, hsa-miR-591, hsa-miR-1258, hsa-miR-208b-3p,
hsa-miR-34a-3p, hsa-miR-505-3p, hsa-miR-1294, hsa-miR-365a-3p, hsa-miR-454-3p, hsa-miR-181a-3p, hsa-miR-587, hsa-miR-363-5p, hsa-miR-4276, hsa-miR-524-3p, hsa-miR-2113, hsa-miR-487a-3p, hsa-miR-374c-5p, hsa-miR-1260b, hsa-miR-382-5p, hsa-miR-190a-5p, hsa-miR-1305, hsa-miR-744-3p, hsa-miR-205-3p
